# ABCA2

Organism: Homo sapiens
Source: miEAA, miRTarBase mature

microRNAs (15):
hsa-miR-19b-3p, hsa-miR-218-1-3p, hsa-miR-320a-3p, hsa-miR-320b, hsa-miR-320c, hsa-miR-320d, hsa-miR-320e, hsa-miR-4429, hsa-miR-4644, hsa-miR-4722-5p, hsa-miR-4768-3p, hsa-miR-485-5p, hsa-miR-6089, hsa-miR-6721-5p, hsa-miR-7112-5p
